# positive regulation of platelet-derived growth factor receptor-beta signaling pathway

Organism: Homo sapiens
Source: Gene Ontology annotations
Aspect: biological process
Evidence codes: IBA biological aspect of ancestor; IEA electronic annotation; IMP mutant phenotype

Any process that activates or increases the frequency, rate or extent of platelet-derived growth factor receptor-beta signaling pathway.

Genes annotated directly (2):
- HIP1 (huntingtin interacting protein 1): involved in, IMP PMID:14732715; IBA; IEA
- HIP1R (huntingtin interacting protein 1 related): involved in, IMP PMID:14732715; IBA; IEA

Identifier: GO:2000588
Synonyms: positive regulation of betaPDGF receptor signaling pathway; positive regulation of PDGF receptor-beta signaling pathway; positive regulation of PDGFR-beta signaling pathway; positive regulation of platelet-derived growth factor receptor-beta signalling pathway
Parent terms: is a positive regulation of platelet-derived growth factor receptor signaling pathway; is a regulation of platelet-derived growth factor receptor-beta signaling pathway
Regulates: positively regulates platelet-derived growth factor receptor-beta signaling pathway
